Organism: Homo sapiens
Source: Harmonizome dataset HMDB Metabolites of Enzymes
Set type: metabolite
Association: protein-metabolite associations by manual literature curation
Measurement: association by literature curation

Genes (80):
ACAP1, ASAP1, ATP10A, ATP10B, ATP10D, ATP11A, ATP11B, ATP11C, ATP8A1, ATP8A2, ATP8B1, ATP8B2, ATP8B3, ATP8B4, ATP9A, CAVIN2, INPP5D, INPPL1, PIGA, PIGB, PIGC, PIGF, PIGG, PIGH, PIGL,
PIGM, PIGN, PIGO, PIGQ, PIGS, PIGT, PIGU, PIGV, PIGW, PIGX, PIGY, PIGZ, PIK3C3, PIK3CA, PIK3CB, PIK3CD, PIK3CG, PIP4P1, PIP4P2, PISD, PITPNA, PITPNB, PITPNC1, PITPNM1, PITPNM2,
PITPNM3, PLA1A, PLCB1, PLCB2, PLCB3, PLCB4, PLCD1, PLCD3, PLCD4, PLCE1, PLCG1, PLCG2, PLCH1, PLCH2, PLCXD1, PLCXD2, PLCXD3, PLCZ1, PLEKHA8, PLSCR1, PLSCR2, PLSCR3, PLSCR4, PLSCR5, PLTP,
PREX1, PTDSS1, PTDSS2, PTEN, TPTE2

Gene set: PIP(16:0/22:2(13Z,16Z))
Link: http://www.hmdb.ca/metabolites/HMDB09933
